GO term: response to temperature stimulus
Species: Danio rerio
Database: Gene Ontology annotations
Description: Any process that results in a change in state or activity of a cell or an organism (in terms of movement, secretion, enzyme production, gene expression, etc.) as a result of a temperature stimulus.
Identifier: GO:0009266
Synonyms: response to thermal stimulus
Parent terms: is a response to abiotic stimulus
Child terms with annotated genes: response to heat (13); response to cold (9); detection of temperature stimulus (1); thermosensory behavior (1); cellular response to temperature stimulus (2)
Aspect: biological process
Evidence codes: IDA direct assay; IGI genetic interaction

Genes annotated directly (4):
- clocka (clock circadian regulator a): acts upstream of or within, IDA PMID:16176122
- cry3a (cryptochrome circadian regulator 3a): acts upstream of or within, IDA PMID:16176122
- dnmt3ab (DNA methyltransferase 3 alpha b): acts upstream of or within, IGI with ZFIN:ZDB-CRISPR-210927-2, ZFIN:ZDB-GENO-221216-1 PMID:33478487
- per1b (period circadian clock 1b): acts upstream of or within, IDA PMID:16176122; IDA PMID:18800057

Further genes annotated to more specific terms (24):
- hsp90ab1 (heat shock protein 90 alpha family class B member 1)
- hsf1 (heat shock transcription factor 1)
- ddx6 (DEAD-box helicase 6)
- si:dkey-1k23.3 (si:dkey-1k23.3)
- per2 (period circadian clock 2)
- metrnla (meteorin like, glial cell differentiation regulator a)
- nupr1b (nuclear protein 1b)
- nrf1 (nuclear respiratory factor 1)
- foxo1a (forkhead box O1 a)
- smpd2a (sphingomyelin phosphodiesterase 2a)
- ucp2 (uncoupling protein 2)
- trpv1 (transient receptor potential cation channel, subfamily V, member 1)
- ddx61 (DEAD (Asp-Glu-Ala-Asp) box helicase 61)
- dnaja (DnaJ heat shock protein family (Hsp40) member A)
- hikeshi (heat shock protein nuclear import factor hikeshi)
- cirbpb (cold inducible RNA binding protein b)
- sumo1 (small ubiquitin like modifier 1)
- grik2 (glutamate ionotropic receptor kainate type subunit 2)
- hspb9l (heat shock protein, alpha-crystallin-related, b9-like)
- cryabb (crystallin, alpha B, b)
- tp53 (tumor protein p53)
- crhr1 (corticotropin releasing hormone receptor 1)
- tmem39a (transmembrane protein 39A)
- clpb (ClpB family mitochondrial disaggregase)
